# TBX20 (T-box transcription factor 20)

Organism: Homo sapiens
Source: ChEA3 tissue library, retina
Content: genes co-expressed with the factor in samples of this tissue

Co-expressed genes (300):
RP11-415I12.2 POGLUT2P1 H2BC27P VDAC1P7 RP11-119H12.4 CTD-2285G11.1 AC064850.4 RP11-746P2.3 EDAR RP11-369K16.1 RPSAP16 RP11-627K11.3 RPL12P31 RP11-810D13.1 H2BC26 RP11-478C6.2 HMGN1P15 OSBPL9P5 ARHGAP19-SLIT1 GPR151 RAB39A RP11-115A14.1 RP11-406A20.5 TEX15 RSL24D1P3
TUBA5P HAUS1P3 PPIHP1 RP11-406H23.5 RP11-567G24.1 RP11-18B3.2 RCC2P6 HNRNPA1P29 CCNL2P1 CTD-2302E22.5 RP5-916O11.3 EGLN3P1 RP11-307N16.6 RBM22P4 CARD9 CSNK2A3 TAS2R63P DUTP7 RADIL AURKAP1 RP11-293A21.2 RP11-313C15.2 EIF2S2P5 KRR1P1 AC005086.3
RP11-430C7.2 C10orf105 PTP4A2P2 RP11-63K6.1 RP11-296O14.2 RPL23AP17 RP11-144O23.22 AC073415.2 ANKRD61 BRD7P4 HSPA8P4 RP4-595K12.1 RP11-631M21.7 CHCHD4P5 RP11-207F8.1 AC007256.5 RP11-71H17.1 C6orf118 H3C3 SUMO2P14 ZC3HAV1L MTCO1P15 ANKRD31 LIN28B RP11-262H14.5
RPL7AP2 FAM163A RNF113B H1-6 ENPP7P4 RP11-210N13.1 TRIM51CP RP11-87O11.1 RNF138P1 RP11-52I18.1 RP4-566D2.1 RP11-568G11.5 RP11-677N16.1 RP11-378J18.6 RP11-39E3.5 H3C6 LDHAL6FP COLEC11 RP11-504G3.4 SETP10 ZRANB3 DEUP1 RP11-608O8.2 PRAMEF26 H3C12
RP3-509L4.3 FANCM RP11-508N12.3 AC005042.2 RP3-520B18.1 AC090945.1 RP11-474L11.5 VENTXP6 ABT1P1 STX19 CLDN20 C3orf80 RP11-384B12.2 RP11-224O19.4 RP11-506H20.2 KRT8P29 RP11-532F6.2 GNRHR EDDM3CP RP11-819M15.1 TXNP6 COQ10BP2 SLC25A39P1 DLEU7 CYCSP29
SRP72P2 YPEL5P2 CCDC138 RP11-345I18.4 BEND4 RP11-392O18.2 RP11-367O10.1 RP11-673D15.8 RPL39P26 TAS2R50 PUS7 AC018463.4 RP11-477E3.2 RP11-39E3.4 LAGE3P1 OSBPL9P4 PCDHA8 HNRNPRP1 SPRTN TAS2R46 PRAMEF9 FAM217A IFIT1P1 H4C4 KCNK5
ADH5P3 RP11-568G11.4 KARS1P1 RP11-956A19.1 FSCN1P1 PNPT1P1 HMGB3P4 PCDHA5 NDUFAF4P4 SUMO2P16 RP11-193I22.2 KLRG2 PRELID1P3 RP11-820K3.2 ASCL5 H2AC18 CHRNG AC073410.1 HMGN1P12 RP1-66H9.1 HMGB1P14 KRT18P63 RP4-814D15.1 RP11-340I6.6 RPS2P41
ZNF485 RP11-697N18.3 RP11-214O14.1 DOCK8-AS1 EFCAB10 RP11-613M10.8 HMGB3P21 HSPA8P3 CFAP100 GPR18 RP11-477L16.2 H2BC6 RP11-337A23.5 RPL35AP23 SSU72L6 RP11-746P2.6 H2BC14 RP11-365D9.1 U91328.2 RP11-556G22.1 RP11-439E19.6 EIF1P1 RP11-5A11.2 CRYZP2 SH2B2
PDSS1P1 MRPL50P4 MTCO3P15 TAS2R12P SMIM11P1 PKD2L2 SMC6 RP11-449H3.2 NMTRQ-TTG12-1 CTD-2560C21.1 CTD-2381F24.1 GEN1 RP11-708L7.9 H2AC16 CIMIP7 TAS2R13 RP4-533D7.3 SELENOI DUSP2 RP11-641C17.4 RP11-271C24.3 TAS2R18P ZSCAN12P1 CTD-2301A4.3 RP11-429P7.1
KRT17P8 RP11-529H22.1 RP11-539G18.1 OSTCP8 RP11-33E24.3 NUPR2 CDK8 AKR7A2P1 SSXP10 RP11-458I4.2 CTD-2108O9.4 RP11-573M3.3 TUBG1P MKRN2OS NRBF2P5 RP11-801G16.2 RP1-62D2.4 GEMIN5 PPAT H2AC4 IRX1P1 RP11-293G6__B.8 PLPPR5 H2AC15 RP4-800M22.4
RPL12P25 MYCN NKX1-1 AP004290.1 RIPPLY2 SETP5 SLC39A10 RP11-381E24.1 TAS2R19 FRG1KP RP11-1174L13.2 RP11-384C12.1 DHFRP2 TAS2R15P RP11-577H5.1 RPL7L1P2 RP11-235P11.1 TAS2R20 AC140076.1 RP11-173G21.1 RP11-500K19.2 RP4-668E10.3 PSMG4 RP11-613F22.6 QRSL1P3
RP11-423F24.3 RP11-32P22.1 RP11-368P15.2 TCF24 CISH MTND1P36 ZDHHC22 TGFBR1 RP11-62C3.8 OR13A1 PRMT1P1 AL365181.1 AC073052.1 RP11-72K17.1 FMO10P GPR19 CTC-422A18.2 RP5-1052I5.2 POM121L6P PTCHD3P2 TUBA3D PHOSPHO2 ZBBX UROC1 RP11-384B12.3
